Organism: Homo sapiens
Source: DSigDB
Evidence: ChEMBL activity

Targets (1):
- EHMT2 (euchromatic histone lysine methyltransferase 2): Potency 17782.8 nM

Compound: Risedronate
